Cell type: CD8+ intraepithelial cell, Peripheral blood, Colorectal Cancer
Species: Homo sapiens
Database: CellMarker 2.0
Papers: Single-Cell Analysis Reveals Characterization of Infiltrating T Cells in Moderately Differentiated Colorectal Cancer. Frontiers in immunology 2021 (PMID 33584715)
Tissue: Peripheral blood
Condition: Colorectal Cancer

Marker genes (3):
- KLRC3 (killer cell lectin like receptor C3): experiment (PMID 33584715)
- CD160 (CD160 molecule): experiment (PMID 33584715)
- KLRC2 (killer cell lectin like receptor C2): experiment (PMID 33584715)
